# structural molecule activity

Organism: Candida albicans SC5314
Source: Gene Ontology annotations
Aspect: molecular function
Evidence codes: IBA biological aspect of ancestor; IEA electronic annotation

The action of a molecule that contributes to the structural integrity of a complex.

Genes annotated directly: enables, IEA (8):
- CHC1 (clathrin heavy chain)
- CAALFM_C500080CA (coatomer subunit epsilon)
- CAALFM_C301720CA (coatomer subunit alpha)
- SEC21 (coatomer subunit gamma)
- SEH1 (Seh1p)
- SEC26 (coatomer subunit beta)
- CLC1 (Clc1p)
- SEC27 (coatomer subunit beta')

Genes annotated directly: enables, IBA (9):
- ARP9 (Arp9p)
- CAALFM_C405820WA (uncharacterized protein)
- CSU57
- PDX1 (Pdx1p)
- PGA63 (Pga63p)
- RPN6 (proteasome regulatory particle lid subunit)
- RPN9
- SEC13 (GTPase-activating protein)
- SPT7 (SAGA histone acetyltransferase complex subunit)

Further genes annotated to more specific terms (204):
CAALFM_C207680WA RPL7 RPL37B RPS14B RPS16A RPS22A PIR1 MRP21 RRNS CAALFM_C500320WA NUP60 RPL28 TUB4 CAALFM_C205410WA ARP3 CAALFM_C205300CA RPL19A CAALFM_C603730CA CAALFM_C501540WA RPL14 RDN58 RPL43A ACT1 HHT1 CAALFM_CR02610CA
RPP2B CAALFM_C401660WA CAALFM_CR08400CA RPL6 MRPL6 RPL12 PIR32 CAALFM_CR10830CA CAALFM_CR00490WA CAALFM_C111880WA RPS28B CIS308 HTA1 RPS18 RPL40B RPP2A RPL30 RDN5 RPL13 CAALFM_CR00460CA NUP188 CAALFM_C105720WA MRPL40 RPL17B ARP1
MRPL8 RPS5 CIS304 NUP84 CAALFM_C500820WA RPL5 CAALFM_C602370CA CAALFM_C205710CA CAALFM_CR07760WA RPL15A RPL3 RPL4B CAALFM_C405180CA CAALFM_CR04580WA CAALFM_C703000CA RSM22 RPL9B CAALFM_C103620CA CAALFM_C105270CA CAALFM_C300450CA RRNL MRPL3 CAALFM_C306440WA CAALFM_CR04140WA MRPL27
RPL10A RPL2 UBI4 RPS21 RPS22B CAALFM_CR08480CA RPS26A RPS10 NUP82 RPL20B CAALFM_C503410CA CAALFM_C500030WA HHT21 CAALFM_CR00230WA CAALFM_C201220WA HHF1 RPP0 RPP1A NUP49 RPS3 RPS21B RDN18 CAALFM_C205220CA YST1 RPS4A
CAALFM_C112610WA RPS1 CAALFM_C103280WA IMG2 RPL11 MLP1 TUB2 RPS25B RPS27A CAALFM_C404390WA RPP1B SPA2 MRP20 RPS13 MRP17 RPS17B CAALFM_C404820CA CAALFM_C505250CA RPS27 RPS42 RPS19A ARP7 CAALFM_C104180WA RPS15 MRPL10
CAALFM_C201030WA CAALFM_CR07320CA CIS302 MRPL19 HTA3 MRPS9 RPL32 RDN25 CAALFM_C307390CA RPS23A CAALFM_CR05150WA RPL25 CSP1 ARP2 UBI3 CAALFM_C202270CA NUP85 CAALFM_C106890CA RTT101 CAALFM_CR00370WA RPL39 YML6 CAALFM_C106070WA RPS12 RPL16A
CAALFM_C201740CA CSP2 CSE4 MRPL37 RPL27A CAALFM_C110470WA CAALFM_C400660WA CAALFM_C207190CA RPS24 CAALFM_C601980CA CAALFM_C102330CA RPL42 HTB1 RPL23A CAALFM_C203950WA HHT2 HHO1 RPL38 HTA2 RPL21A CAALFM_C503290CA CAALFM_C104820CA CAALFM_C106470WA CAALFM_C101580WA CAALFM_C403410WA
HHF22 RPL18 RPL35 CAALFM_C403850WA RPL29 NUP159 CIS312 CAALFM_C105660CA CAALFM_C701020CA CIS301 RPL10 RPS8A CAALFM_C104370CA CST5 RPS7A RPL24A MRPL36 TUB1 NSP1 RPS30 RPS9B CIS303 CAALFM_C501050CA CAALFM_C500130CA MRP2
CAALFM_C204790CA MRP7 RPS20 CDC53

Identifier: GO:0005198
Parent terms: is a molecular_function
Child terms with annotated genes: structural constituent of ribosome (151); structural constituent of cell wall (10); structural constituent of cytoskeleton (8); structural constituent of nuclear pore (18); structural constituent of chromatin (12); protein complex scaffold activity (5)
